Compound: PD232927
Species: Homo sapiens
Database: Probes & Drugs

Targets (10):
- APEX1 (apurinic/apyrimidinic endodeoxyribonuclease 1): biochemical pActivity 4.85
- APOBEC3A (apolipoprotein B mRNA editing enzyme catalytic subunit 3A): biochemical pActivity 5.03
- APOBEC3G (apolipoprotein B mRNA editing enzyme catalytic subunit 3G): biochemical pActivity 4.69
- CTDSP1 (CTD small phosphatase 1): biochemical pActivity 5.68
- KDM4E (lysine demethylase 4E): biochemical pActivity 4.6
- MAPT (microtubule associated protein tau): biochemical pActivity 4.75
- POLB (DNA polymerase beta): biochemical pActivity 4.75
- RAB9A (RAB9A, member RAS oncogene family): biochemical pActivity 5.25
- SMN1 (survival of motor neuron 1, telomeric): biochemical pActivity 5.0
- TDP1 (tyrosyl-DNA phosphodiesterase 1): biochemical pActivity 4.55
